Organism: Homo sapiens
Source: TISSUES (Jensen lab), knowledge channel; confidence from 1 to 5
Aspect: BrendaTissueOBO

Genes annotated directly: confidence 4, UniProtKB-RC (3928):
EFL1 CEP290 PPP6R3 XBP1 MAPK14 SLC7A1 PRKAG2 RAB11FIP1 LRRC1 UBXN4 RAB3GAP1 SMOC2 ORMDL3 ADCK1 HSH2D ACP5 SON CLC SAMD4A DEDD RPS12 SIMC1 NUFIP2 SUCLA2 PGAP1
EMSY GOLGA3 HNRNPDL RBM33 EPS8 TAF6 PSMD1 TUSC2 RPLP1 TPD52L2 ASAP2 OXSM PNCK SAV1 PRPF39 OBI1 RAB15 SOD1 FGFR1 SART3 TNFRSF11B FAM174B CRH RPS8 CERS2
ITGBL1 RPS28 SPATS2L PRELID1 MSANTD4 ENO2 IGFBP1 MED29 NELFA SRPRA PSMB2 PPP4C PPTC7 ITPA RANBP3 ITSN2 CXCR1 STON1 GMPR2 RPS24 H4C3 CPLANE1 RNASE11 PLEKHH1 TIMP3
CSE1L MAP1B MNAT1 ZNF420 CERCAM ALDH4A1 SRRT ZNF415 DAB2 SF3B2 DIP2A RIPOR2 APRG1 ANKRD26 TNIK YWHAQ SIL1 DARS1 ABHD17A PTGDR2 SMARCA2 DCAF10 GAGE2D SIRPB1 ARAF
SLC16A10 METAP2 ASTE1 SUMF1 CHD4 SSBP2 FCN3 MYLIP GPR82 IKBKG DKFZP686D09174.1-001 COPS7A SHISA5 MYH10 TVP23B TFPI2 LSR CLEC4M MYPN EGFL6 MPI ALKBH4 DUSP5 PEG3 ERCC6L2
GRPEL2 PTCD1 SDR39U1 MT-ND5 CXXC5 TRIM56 ANKHD1 FANCI GPX3 NUP88 GFUS CTBP2 C14orf93 ATP1A1 POLE3 ABI3BP CKAP4 SLC36A1 PNISR ERGIC2 TMEM86A MSX1 PSIP1 EDN3 NF1
SEPTIN11 KMT2C TECPR1 ODAPH SPICE1 GMEB1 SLC68A1 PDE6D ATF7IP EEF1B2 GCNT2 POLE2 UBE2I DERL3 ZNF84 SERPINB13 PLSCR1 MORN3 FOXB1 ORC2 FKBP1A TIPIN DLX1 HSPA4L FAR2
KRT19 PHLDA3 PALB2 PPP2R1A CCAR2 RPS27A MEIS1 CENPO CTSS D2HGDH TAAR1 OLR1 TOR2A ANXA8L1 NMNAT1 KCNMA1 COMMD8 CEP85 MT-ND2 KCNQ5 ACER2 MUC5B TELO2 ZMYM4 EIF2A
IFT57 TMPO OGFOD3 FNDC3B RBM12 NSUN2 DLAT MOV10 NDE1 LIMD2 ARL4A UTP15 NR3C1 FNBP1 PTPA RALGAPA1 EPN2 SUSD1 AKAP17A RFC3 ABHD10 LIG1 NUMA1 STK17A WNT2
PTGFR YRDC CLTC CRACR2B GAN MECOM RAN PACS1 LNX1 PPP2R5D RANBP10 GGA1 RNF135 SDE2 ZNF691 NUP214 APOL6 ZDHHC20 HS2ST1 ATG4B FETUB VCAN YTHDF1 CTAG2 FNDC3A
RHOT2 PNMA2 WDR70 MECR GPR183 PTPN9 TOP2B TFG ADNP2 CDKN1C NANOG GUCY1A1 ZNF7 UNG ASIC3 RIPK1 CEBPG PKP3 MEAF6 AKAP9 ZNF549 SLC9A8 ADAM10 SLC35D2 CYP7A1
CENPT KMT2D RFC1 CDH1 ACTL6A FLAD1 CEBPA NECAP2 PAK4 PTRH1 TBC1D19 QRICH1 SNRNP27 TXNRD1 SLC38A9 TBC1D3 RTKN2 EXOSC2 ME2 TP63 CFAP410 MBIP CAMKK2 CNN1 CAT
NHS MAN2B1 SDCCAG8 MRPL28 ZBTB44 B4GALT4 CSRP1 CNTLN USP4 VPS72 PRG2 CTDSP1 UNC45A KBTBD8 ING5 PTPRD LAMA2 POU4F1 MTUS1 ACTR3C ST3GAL3 PSMC5 XPO5 FKBP2 PTBP3
CCNL2 CGA ZNF621 NRDC RPL7A MARCHF7 RNF44 HGF GRAMD1C PSMC6 CAND1 TSC1 ATP1A2 RCAN3 EIF4A1 PPHLN1 CLIC5 EGFLAM SMARCA4 NSL1 SSBP1 FGF5 SH3BP4 SEPTIN6 H4C8
EHBP1 LMBRD1 RHOQ EIF3D CSNK1E DLX5 PYCR1 CREBZF NUSAP1 REV1 RPL32 IDH3G MED13L ZNF613 PLEKHA8 AKTIP MPPE1 GBA1 SLC41A2 BCHE CLASP2 ESR1 PLTP ICE2 UBE3A
NR1H3 ZBTB1 CCKBR PPL PSMA4 PPM1F HLCS MAP2K7 HDAC6 FABP5 TRA2B SMN1 PBLD CGNL1 ZNF383 CDCA3 PHYKPL ECHDC2 TMEM88 ADD2 TMEM109 TBC1D3F TSPAN14 TCAF1 PPP2CA
TEAD2 CLDN7 PDCD6 PRR13 GRHL1 PSG11 STYX UBA3 ATRIP C1D SMG1 RGS2 UGDH NXF1 KRT7 RFK PSMD11 CNN3 CDCP1 SOS2 CCN4 LRPAP1 H3-4 NUMB TRMT61A
POLR2J3 RAD18 ZBTB40 KDELR2 IRAG1 HSD17B7 COX15 TSPAN9 CCPG1 MXRA5 GTF3C4 METTL18 PPRC1 AARS1 RRM2 CFAP298 CEP250 ADRA1D NRK SRRM2 CERT1 H4C13 UBXN7 MARCKSL1 TMEM14B
SDSL TCEA1 ADCY4 STAT3 ALAS2 VPS13D HERC1 UBE2D2 FIBP CHTF18 NAPA COL14A1 LAMC2 PLPBP RAG2 TMEM39B CYB5B CFLAR KANK4 PPP6C ATP6V0A2 RAI14 XXYLT1 POLE4 USP21
ESM1 OPHN1 TTC5 MBP S1PR1 SIRPG EDNRB HELB H4C6 FUT8 ZNF12 TAF9 MOB1A PDPR TNFSF10 FYN FCGR3B UBP1 UBQLN1 HNRNPAB KIF1B H1-1 ASB3 MINDY3 TXLNA
ZNF117 TOPBP1 CCN3 LUC7L3 YWHAZ PPP2R3B NUP133 ETAA1 STK38 RNF138 NEK3 TPBG AKAP19 DPH7 RAB12 SARS1 PHC2 NT5C2 PCLO TLR3 VPS26B SPX TMEM117 CCR7 G3BP2
SGCB FSAF1 ARF4 PLA2G4F C9orf78 PCNX2 CSNK1G3 TMEM132A SLC6A6 RAB13 CNN2 SMAD7 VGLL1 UBA1 DEGS1 KIF11 TPM1 RBBP8NL CXCL14 NUDT21 BID ARHGEF3 GLS H4C11 WNT10B
FGGY CLPTM1L GINS4 CTTNBP2 LDLR PLSCR3 TMEM258 NYNRIN TMEM248 GAPDH NAAA DIRAS3 ZNF449 UBA2 ANKRD17 SLC49A4 TMEM192 SEC61B ZNF592 PIR TMBIM6 SSBP3 GDI2 DOP1B NUP58
ABCA12 MBTPS1 ARL8A HSD3B1 DYNLT4 MCOLN3 SNX13 RIPK4 SUPT4H1 PIK3R1 FBXO9 PARD6G MINDY1 ZNF85 IMP3 EFCC1 SENP1 NGRN NPM1 ANKRD46 CREB5 MTA3 DNAJB11 ENPP1 ZNF625
ALKBH7 CREB3L2 ADGRG1 P2RX2 TPGS1 KIT PIGU H4C1 NLRX1 CAMTA2 IARS2 NUBP2 CPPED1 OSBP2 GPR157 MT-CO1 KLHL22 B4GALT7 HERC5 INTS3 MMP15 MOCS1 NDN MAGT1 CCAR1
INPP5E PHLPP1 ELOVL6 TRIM11 ABRAXAS1 ADHFE1 RBM5 AMOT ZFC3H1 TACC1 TIGD5 PSMD2 MRGPRF MORC4 TRIML1 RFT1 RNF20 KISS1 GLYR1 HYAL2 WRN COL4A2 RAB14 TYMP VAMP1
LGALS13 CC2D1B ADAM9 SETD3 FRS2 RBX1 STAU1 ABHD8 ENO1 TCEAL4 DACT1 FCGR2B CEP72 AHR SUSD4 XPA TIMP2 INTS11 RIPPLY3 CGN CYP4F12 EDARADD TMEM80 COA1 FREM1
PDPK1 TM7SF3 EIF4G1 ZNF24 ANXA2 CHST2 TUBB4B GIGYF2 PTPN6 ZNF114 EDC4 NOC2L PLPPR3 RPS15A TLR4 CTDP1 PGF PLCB1 RPS26 ZNF22 HRH1 NIPBL SASH1 MCM6 NIN
MAPK11 ACSL4 IQGAP3 TBL1XR1 SPEN APOL1 IRF6 MMRN2 UBN1 HGS SLC5A6 DCP2 TMEM14C TMED7 ITGB1 SLC44A2 NPC1 TLR7 XCL2 ZBTB2 ERCC3 SYNM HOXB7 AOC3 HIF3A
ARRDC4 H4C14 SCARA3 GALNT18 MTO1 FCGR3A BPTF PTGR2 H4C5 CDK7 RGMB EIF4A3 DDX19A RAB1B PTRH2 HNRNPC DNPEP DCD MID1 CYP19A1 PTP4A2 CMKLR1 DISP1 CD36 GRIK3
COL4A5 MSC EPC2 NEBL EIF4EBP2 GPX1 FOLR1 KAT6A FGF22 RPL8 EXOC2 H0YGG7_HUMAN CSRNP3 NOG ZDBF2 SMAD6 ACAD8 GPRC5C TRMT2B FTSJ3 ARHGAP6 ABI2 RAD52 XPO1 MRPL42
VPS39 SMAD2 STARD9 RUSF1 EEF1A1 PRR11 SALL2 NXT1 GAA TTC14 RPS6 KANSL2 SCOC NLGN1 SPINT3 MIGA1 MAL DEPDC1 CD2BP2 SAP30BP DIO2 DHDDS CDC23 EPM2AIP1 EBP
SNAPC3 VPS33B GTF3C1 NONO NBEAL2 MS4A4A RARB MANEA CCDC47 SACK1H DFFA CASP4 MT1X U2AF1 RALGDS OCM FBXO31 LACTB PCSK2 RPS6KB1 RABAC1 FMOD GSK3B THOC3 MGAT2
ECHS1 ZNF91 DOCK11 ARMC6 SVEP1 UXT YEATS2 GYG1 ETS2 SCARB2 VASN CHID1 MAEL SEMA4A RBBP6 POGK Q2LD45_HUMAN EYA3 SEC31A LAMP2 TNFAIP2 PSMD7 HPS5 IL10RA NIPAL1
RAB7A PRPF8 INO80E PAPPA2 ARL2 UBA52 SLC17A5 ZNF26 KMT2E NES FAM120B TMEM177 ITGAE G3BP1 CALCR PAIP2 PARD6B EPS15 CLCN7 ANK3 DDX54 KCNK5 PSMC2 PHF3 CCNB3
PDXP DDX20 CEP63 FCGRT FPGT-TNNI3K LYPLAL1 NUDT8 DPP4 MYCL TAPT1 MAGED2 KDM4A DHRS4 FLNB TMEM178A BCL2A1 TRIM32 MYO9B ZXDC EPHB3 INTS6 P2RY1 ITGB3BP QRSL1 RPS6KA3
CDC14A IGF1R CCNH USP30 CYP4B1 ELF1 HACE1 DOCK1 CD274 MFSD8 SLC38A1 EXPH5 SCARF1 SBNO1 CALML4 LIPG COTL1 HSD17B1 ZNF765 SCAF11 WBP2 PDLIM7 PKN1 UEVLD H4C4
MFSD2A GORASP1 USP34 SLC25A5 ACOXL GIGYF1 HIGD1B NHERF1 PECR ELP5 PPARD UTP25 PELI1 PCCB A2M FZD10 SYT8 ZNF318 MIA2 SUN2 E7EVK2_HUMAN ZNF668 TRMT1 IGFBP6 PTPRB
ILK SEC16B PHC3 ALDH7A1 DLX6 EXO1 ZNF213 MSH2 FUCA1 TIPRL TRPS1 ZNF607 CCSER2 ZNF569 EHD4 LRRC32 MAP3K3 RPAIN RARS2 PDE12 SLC30A2 FRMD6 COL7A1 PCMTD1 PPP1CC
DIO3 PFN1 OC90 EEF1D A8K0M9_HUMAN ARHGAP45 COQ8B ZSCAN22 THPO PODNL1 ACTR3B UBTF GDAP2 ALG13 AKT2 PLAGL2 GAK PSMD3 CBX5 TMBIM4 PDLIM2 CSTF2T KLHL27 SIX4 AIF1L
CNTRL MPHOSPH8 ZNF48 DLX3 TMEM205 BUB3 NPR1 ADRB3 LAS1L L3MBTL3 CSGALNACT1 ABCB6 SFSWAP RPS5 VPS18 DNAH1 NCBP2 FAM20A PTN KAT14 SOX11 CRTAP CGGBP1 POP4 EPHX2
NUDT15 NMRK1 RIMBP2 TSPO KRTAP1-5 NOP9 PUM2 AJUBA TOPORS CANX INPP5A UBE2H EIF1AX ARMCX2 LSM14A PDLIM5 CELF4 PKN2 TMEM150A SNAP23 BET1 COPS4 SLC7A8 LILRB4 TRAF3IP2
ERI2 RALBP1 PITRM1 EIF4EBP1 HMG20B ZBTB10 CSNK1D KARS1 PGA5 TLE5 NANOGP1 FAM76B ZNF264 GGT1 PLA2R1 MAD2L2 VDR CCNB1 PTGFRN SPATA6 NSMF HEATR1 NPHP1 LIFR GTF3C3
IL37 KHDC3L PSMB6 GINS2 CCDC184 STAG1 ARHGEF15 RPRD1A SLC30A5 ORC6 CCDC107 WNT4 VIRMA COQ10B OGFOD2 GHR TLE2 RAB21 FGF3 DYSF ERGIC3 BMP1 RNASE1 SPRTN ACTR6
GCNT1 GOLGA2 ITCH ABLIM1 RBM7 SCAP FRAT2 DROSHA TMEM35A CRABP2 SHARPIN INTS5 NARF CGB5 UBE2N IL6ST TMUB1 FOXRED2 RSL1D1 TRIM16 SSR1 LRIG1 MSN PSMD14 PSMA3
ZC3H8 NOL11 URB1 NEK2 AEBP2 FANCD2 PARN DNAJB1 PCOLCE EPS8L2 LRRFIP2 NSD3 CYP4V2 MXD1 EXT1 ERBB3 SNF8 TDP2 HNRNPM SLC27A1 GRPEL1 PRKG1 SLC15A3 BACH1 SFTPD
RNF144B BTN3A2 CAST PPP6R2 VIM HNRNPR GPCPD1 RPS4X UBQLN4 LNPEP SP7 KNOP1 NOSIP RNLS MYEF2 STAT1 MMADHC TBK1 DOCK7 TENT4B MT-ND1 POLR2F GBGT1 MTERF4 CYREN
NDOR1 TNKS2 CDC34 EIF3E CBX8 KCTD14 FGD5 SDR9C7 HS6ST2 PLAC9 TMEM100 OLFML1 MFF LARP4B DNAJC1 ISY1 SAP30L SLC4A9 PTPRE BSPRY PLOD1 COL6A1 BMPER ZFPM1 KLHL42
SLC35E3 COL15A1 DDX28 AZI2 CREB3L1 PHYHD1 METAP1 GARS1 ZFYVE26 TMA16 SELE ALPG FHL2 NGLY1 ALS2CL SLC6A4 ASNSD1 KAT7 SMC3 ZNF500 GULP1 COMMD10 KMT5B DDX41 PDE8A
PLRG1 NEDD9 LAMP1 TANK P2RX1 CDS1 B3GNT3 HAVCR2 CSRP2 MIS18BP1 C2orf15 SYNCRIP FYTTD1 NCAPD3 ALG3 CHRAC1 STRIP1 HPS3 CHEK1 ALPK1 ARL8B ADGRG6 SCAMP3 MIA NECTIN4
SIRPA ECI2 SERINC3 ATG10 GAL3ST4 MED10 EBAG9 NSFL1C ZSWIM8 TEX261 MADCAM1 MASTL SIGLEC6 GBP1 PEX14 S100A6 B3GALT1 SCCPDH SMU1 GBP4 MT-ATP6 PRPH GOLGA4 GNB4 EIF6
ATOSB MKLN1 MLH1 PLXNA2 PCYOX1 EVA1A PBX2 QTMAN TMEM115 ATRAID SERAC1 CYRIA H2BC13 SULT1A1 COG4 MIB1 FIBIN GRAMD2B ACVRL1 PTPRG ATE1 ZC3H14 CCNC CSF3R USF1
NLRP4 CBR3 FAXDC2 CAMSAP1 GCM1 PFKFB4 CAVIN1 CUL5 PLK1 BOC FOLR2 GPR20 ACE COQ7 RAD23B TLL1 BRAF ASPN FRAS1 ADRM1 WDR33 RAB34 XRCC6 MCM5 PDGFRA
CYRIB THSD1 ANAPC1 CCDC22 ACP1 ZNF513 TUBA1B RPS14 LMNB1 FAM171B KLHL5 SLTM RSPO3 ERMARD FAM120A TOM1L1 AOC1 ZCRB1 ITGB3 ATP5F1C SH2D3C KLHL8 HIC2 MLF2 ZNF462
PUDP SRSF6 ATP4A HEMK1 DHCR24 SLC30A7 TSG101 TMEM87A PRLR ARPC4-TTLL3 NUDT4 CHURC1-FNTB POLR2J2 MT-CO2 BRCA2 UNC50 H1-0 SNIP1 POLDIP3 TMED5 ERRFI1 WIPF2 CAPN6 ENPEP HGSNAT
LIN28A NACA2 PLK3 TGM2 ATP1B3 RAP2C SUFU CENPF PGA3 PRTFDC1 RPS21 TDP1 XRN1 TWIST1 TRPC6 SMAD3 GPN1 SYNJ2BP EIF3C CEBPD LSM5 R3HCC1L ST3GAL1 SERBP1 ARHGAP27
FAM162A LAMTOR5 TRIM28 ANKRD9 BCL2L11 HOXB6 SPINT2 PJA2 GMPPA ANTXR2 CGB8 SPON2 CD209 DMD SOAT1 ACP2 ZNF556 PSMD13 NKIRAS1 DHX9 POLM EFTUD2 CRAT TMBIM1 MED9
GNA12 PAPPA PSMD12 MAP4 TPM4 ZC3H7A ABCB9 BLVRA MTAP PRRT2 ISY1-RAB43 ABRAXAS2 RSAD1 GCK IL17RA ACYP1 CD34 EPOR DCXR ECSCR CALM3 H2AC12 RAB3GAP2 PSG8 TBC1D23
RPL35A MAOA MOSPD1 FBN2 AP1S1 PITX2 SACM1L DLK1 HNRNPD KANSL3 MAPKAPK5 RPN2 EPHA1 LDHA OSBP ELK3 THRB ATG4C MTG1 FBXL3 CRTC1 PRKD3 UBE2B TPT1 ILF2
ABHD14B RPL22 WWOX PCDHB11 TCP11L1 PLAUR CDC42 ZKSCAN1 ABCG2 SLC29A3 FLRT3 HSP90AA1 GPR31 APOL4 NDUFA10 LAMTOR3 UBE2M KIF15 HTR1D ARHGEF17 HNRNPU CALCA PPIG NOTCH4 SEC13
FAM50A IFRD2 SCO1 COL1A2 IMP4 UQCC3 STK17B NHP2 ABTB2 JUP PPOX AADACL3 CTBP1 VPS35 PCID2 UBQLN2 LBH SNX12 TP53 GTF2IRD2 KLC3 MEF2A USP47 C1QTNF6 UPF1
MNT FBXO34 IGBP1 CDK5RAP3 DAZAP1 IFI30 UBR1 HMGA1 CRYBA2 DDX17 ENSA GLP1R PCDH12 ST6GALNAC3 SLX1B COL5A3 RNF214 CNPY4 MRRF TM2D3 CNOT12 YTHDF2 CHMP1A DEPDC5 WIPI1
NFKBIZ TRIML2 MED15 ZNF777 TNFRSF1A SLC7A7 PARD3 RHBDF1 WDFY2 APEX1 ZNF638 RPS29 MAFF DNAJC7 GNB2 USP28 CFL1 GABARAPL2 MFAP4 CRK NT5E CASP5 TMTC2 ZNF432 CDK2
TCOF1 SGCD NCBP1 PPP1CA ELOA SLC4A7 MBLAC2 VPS4B CD109 FEM1B ZNRD2 SMARCAD1 TNS4 NAIF1 SUSD6 EFEMP2 USP42 RBM14-RBM4 CCNDBP1 CBX3 PHOX2A RPS20 MTX1 SLC7A11 MME
USP53 NDUFA13 GOLGA5 ATIC IFT43 FBXO3 CPVL DHRS12 SERPINA1 FGF8 QARS ZNF655 SMAD4 SHB RPS2 GLMP GORAB PGK1 NHLRC3 AIMP2 MYBBP1A ZNF521 CD69 CSF1 MYOF
CNOT1 ACAP2 LSG1 TMEFF2 CHFR NAF1 PAX5 MBOAT2 ITGB6 ATG16L1 PHF8 PTBP1 KDSR SNX4 NPFFR2 STX11 PSMB1 PRDM16 TMEM128 PSMD10 SFN PSME1 AVEN BRWD1 E2F5
SOCS5 PELP1 PPAN CTNS THOP1 SPAG9 ROCK1 RNF111 COX4I1 NTAQ1 ZNF740 CLEC2D CTSA RALGPS2 NFIL3 TNFRSF21 APOBR POLL WWP2 GLB1 ACTN4 CSTF3 GIMAP6 DGCR2 PSG2
AMPD2 RUVBL1 SNAP47 PPP1CB USP15 ARGLU1 ZCCHC7 WIPI2 MICAL1 CNNM4 ADSL SPG7 GFER PCGF2 POLR3B ZCCHC17 ADAR MGMT NFX1 DENND5A CHST3 FCRLB PSG9 EYA1 TSPYL2
LGALS1 DDC ABI1 RCN2 HK1 SLC52A1 RDH11 SLC7A4 MAVS MRTFA SPSB2 ERLEC1 BMPR1A ADAMTS18 ZKSCAN4 PIP4K2C MIER3 TRAM1L1 HPGDS NDST1 CDH5 TNFSF12 NCCRP1 FASTKD3 WDR73
ZNF268 PEPD LCMT1 NPEPL1 IRAK1 ZNF83 TMEM74B CEND1 PNO1 POP1 HAP1 DNAJA2 BTN2A1 APOL2 JPT1 GNLY DPF3 NOS3 OSMR SH3PXD2A ZBTB18 ADRB2 CTSB ABCA9 RBM15
VSIG4 SH2D3A PLPP3 SLC1A1 RNF216 ANGPTL4 TRIM45 LAP3 PSPC1 ATOH8 ARHGEF5 CLSPN ZNF581 SLC12A6 STRA13 PAK2 ZBTB17 MED4 ACOT2 WWC1 FERMT2 APPL1 PTAFR ACTN1 BAZ2A
NAGK CDC73 SRP54 PLAT CMBL ASF1A POU1F1 ADRB1 Q86TU3_HUMAN ZNF608 ITGB8 NCAPD2 CRYBG1 MRPS35 HMOX2 TMLHE AGTR2 RNASE6 ESRP1 EMB NRXN3 GOLPH3 DLX4 PIDD1 PIGG
FPGS UNKL TNNI3K SVIL KIFAP3 ARF3 KCNH1 BZW2 UPP1 FPR3 RNASEL PKHD1 ABCB7 CAPG CHST1 RASSF7 SUGP2 YIF1A KCNE5 ATP5F1B HM13 ZFHX3 PAMR1 ZDHHC18 NUCB1
TSKU MAGED1 TCF12 MMP14 LYPLA2 SLC7A5 MPHOSPH10 ELP2 CLDN14 CTSC TBXA2R ADAM15 CLINT1 SCD RNF149 SLC35F6 SACK1D RHOBTB1 MYO19 AGTPBP1 PHF5A PRKD1 PPP1R16A RBFOX2 SYCP2L
COX7A2L TACR1 CYTH3 CCND1 CCDC136 AP3S1 FCHO2 TMEM25 PLCL2 UBE2K CDKN1B EIF3G IGHMBP2 GIMAP4 VCP GPATCH1 AUTS2 BRMS1 GHRL ZC3H15 SCRN2 UBE2J2 MR1 FBLN5 PEBP1
GLIS1 RBCK1 MYL9 SLC25A23 PTK7 BCAT2 SERPINE1 CREM GH2 ZNF629 SFXN4 SPTLC3 PLAC8 RUVBL2 FBN1 KLF11 BMAL2 SMN2 EOGT MAPK6 ZNF292 ILKAP STIM1 ARMC1 KLF10
FSTL1 ZBTB21 BNIPL RASSF9 LOXL4 KIF22 OTOGL H4C12 THBS1 XRCC3 BCL6B TMPRSS13 GUCA2A RAB18 ELMO2 HMGXB3 C1QL1 PIK3R2 HPSE PCCA TXNDC17 CES1 REEP3 NUCKS1 ARMC10
SPHK2 MYCBP EXOSC10 UQCC4 GATA3 THOC2 POGLUT1 LGALSL MYB HTRA4 TIMM13 SERGEF IGFBP5 XKRX RBM23 ADPRM RIN3 FOXRED1 HNRNPF ATP6V0A1 EPCAM YIPF3 PRELID3B OSCP1 TOR1AIP1
GDPD3 PLEC MLST8 CHCHD7 TMEM41A SOX13 RHOD SKP2 CDCA8 ACVR1B AP5S1 HTRA1 ABR MAEA YAF2 MEOX2 GMNN RAD50 B4GALT1 GUSB SCFD1 TPCN1 PSME2 SCAF8 SEC16A
DMTF1 MAT2B RUFY3 SLC39A8 CLOCK KCNN4 PGRMC1 ARL5B ZDHHC24 TRIM6 CA5A ARHGAP35 NAV2 PAQR8 CD46 RNF25 LIPA PHF6 SNX14 FBXO27 AGGF1 DPCD ARMCX4 PSMA7 RRAD
STS POMP RPE IFT74 EIF2S2 TXNRD2 STARD8 SOX6 AFF2 TRPV6 CSH1 DCLRE1C GH1 ARHGEF39 TAF1A SLC40A1 TNFRSF25 UBXN1 COL18A1 KCTD2 BRD9 RPS19 NEMP1 PSAT1 USP24
IMPDH2 LEFTY2 CCND2 ZNF551 ZNG1A TMEM139 TCF15 PTPRC PIGH ACTR1B EBF2 CALR SLC6A15 GALC ARL6IP1 DYNLRB1 PTGES2 KCNIP2 ILF3 CPNE8 PPIL3 PSMA5 SRSF1 PLGRKT BUB1
NOSTRIN ERVW-1 WDR55 PPP4R1 NCOA2 NAA40 PSME4 RPS23 MIGA2 NMI EXOC3L2 EMC6 RASA1 LUC7L SELENOW DPM1 CCL11 L2HGDH CHD7 GMPPB LPCAT2 TGFBR2 ATP6V0E1 KIF26B YME1L1
ZSCAN23 CDCA7 SERPINB9 AK3 CEP20 ALPP INMT GPAA1 COMT ADA GSR TNFSF15 TAC3 HOXB3 HSD11B2 CCZ1B ENAH DIP2C CD19 ARPP19 MVD B4E0Y9_HUMAN DDX21 NCAPH MMP7
IWS1 TBC1D1 LATS1 HSPB1 CDK4 PTGIR AASDHPPT KRTAP26-1 MRPL13 GRB2 FLVCR2 LYPD3 MASP1 BLOC1S6 GPR34 TNFAIP8 SLC29A2 INSIG1 UBE3C PLCXD1 TRUB2 GJA5 TAGLN2 ODF2L SLC23A2
HBS1L SQSTM1 UBR5 ZNF585B CYB5R2 MKRN1 GALNT7 DENND1A QPRT RPL26 ARID1A TLR9 ALG6 CERS4 ATP6V0E2 UBAC2 CD248 RAD23A ARID5B ENOPH1 NUP107 TTC1 GPC3 HOXB9 ASB1
KCTD3 SP140L DNAJC10 ZNF430 POF1B TRIM51 MEF2B TRAM2 PAF1 BAALC SKIL RIOK2 UQCRC1 H4C15 P2RY13 MTBP SRSF7 MFSD2B DNMT3L AGPAT5 PCSK6 PWWP2B TMEM144 LGR5 CSTB
TMED3 CHD3 NFATC3 DRAM1 KMT2A PDIA6 MED1 SLC13A3 SLC19A2 ZNFX1 UCHL5 WWTR1 STARD7 TXNDC11 MYADM DENND4C BRCC3 TOLLIP CCNE1 TRIM2 SNRNP200 ARFGAP3 FEM1A SH3RF1 KIAA0319L
KIF20B AKT3 P2RY2 AHNAK BAIAP2 WT1 CDKAL1 DCPS ABHD17C GJB7 ZNF184 ACKR3 P2RY6 ASMTL PRMT6 CMTM7 SENP8 ABCF3 TRPC4 MAFK CENPN COL6A2 PLBD1 CEP97 COLEC12
RIF1 JMJD6 TUFM YY1AP1 GM2A GJA9 TMEM45A DMAP1 SORBS1 TAF1C KRI1 H3BML4_HUMAN ZNF654 ARHGAP12 MSI2 PEX19 POLD3 XPOT HNRNPH3 CALM2 REXO2 DUSP12 SDHA WDR11 EMD
NHERF2 AKAP11 AURKC SLC25A26 FLT1 MUC20 SLC20A2 HOXB8 LPL SAYSD1 LPCAT4 CALCRL CORO1B MOS LRRC41 TUT4 EHMT1 PLEKHH2 DDHD2 LRRC40 ZNF544 KCND1 AMD1 EMC4 HNRNPUL1
KYAT3 FJX1 COL6A3 APOL3 SLC35C1 CCSAP ECI1 ZGPAT PDXDC1 TNFRSF8 URM1 MECP2 OVOL1 SNRNP70 RHCG MAGEA11 SLC16A5 RIPOR1 PPP2R5C RAB17 PDE4DIP MYSM1 C6orf89 HSPA8 NEK6
CXCL9 ARPC5L SAMM50 SART1 PTPN14 FBL DSTYK LAMC3 SLC3A2 ZCCHC8 EIF4ENIF1 H2AX MEAK7 EDC3 HSD17B12 CYB561A3 PPFIA1 NOX3 HS3ST5 PLCB2 ZNF8 TTLL4 PRPSAP2 METTL3 STOX1
KRT8 PTK2 TRMT10B ZNF770 VIT CYP1A1 RMP64 HTR2C MYADML2 LRBA MEN1 PSG3 LAMB4 ENKD1 RNF13 WASHC3 AMPQ_HUMAN BATF2 ARHGAP17 C2orf42 PUM1 CMKLR2 UQCRH WNT16 PVR
NR1D1 PDIA3 GNGT1 RARG TMEM106B LIMS2 ARL1 RNF19B GPATCH2 CIAO2B RPL14 DDB2 RPS3A CLPP IDO1 RBM3 GTF2H5 DACT2 CYFIP1 DCTN2 PPCS CAB39L TYW1 RPS10 ATG9A
COG3 USP39 CWC22 SLC2A4RG RAB6A ORC3 CREBBP NMUR2 GMPS TACSTD2 ISL2 IQGAP1 NKAP ZNF134 PSG1 FN3KRP PER1 NNAT ADNP SLC29A1 BAG3 ATG7 NRF1 PJA1 NID1
TERF2IP ZBTB6 DDX6 FAP IPO4 SLC25A3 APLP2 HOXB4 INSL4 CSH2 BEX4 FAABTP GIMAP5 ZKSCAN3 RIMS3 CNOT2 GUCY2C CALM1 APOL5 TTC3 C5AR2 CCDC93 CDK13 ANXA5 SERPINB8
BCO2 SP6 PDCL CMA1 PABPC4L SLC19A3 PXN SPIN2B NKD2 PDE5A SLC22A11 JMJD1C KHSRP SPAG5 LYPD5 CREB1 MYO1A CBR1 NEMF ACSF3 NLE1 EMC1 UMODL1 SRPX CORO6
RNF170 TEK STX4 CRISP3 RBM10 CLEC3B ITSN1 IFFO1 PTGS2 ATG5 TERT ENOX1 POGZ KCTD12 POLR1G THEM6 EDN1 MRPL52 LAMA5 SNRNP48 PZP IER3 RAB1A BOD1L1 BRF2
GNAQ PSMD4 CNTN2 MEFV GSTA3 CDK11B RADIL DYNLT3 H4C9 C1QBP CAPZA1 SH3BGRL2 SAMHD1 POMGNT1 TXN2 PPP1R12C MRPL37 CPAMD8 PALM3 ACTB AKAP12 GLT8D1 ARPC4 DKK1 KLF5
EPHX3 EFCAB14 HOOK1 COX4I2 ABCB8 ATP13A3 PROX1 LIF BRAT1 ZYX SIDT2 RUSC1 SMOX MYH14 MESD STRBP KDR POMGNT2 DNAJC11 ANKS6 TMEM161B ACOT7 CYBRD1 LARP1 RANBP9
ENG ADGRG7 ZNF830 NOA1 DCK EWSR1 FEZF2 HP1BP3 CDK16 TAOK1 DPP9 EYA2 SYNJ1 UTP3 MCM2 SNX2 DIMT1 OTUD6B ALG10 TMIGD2 RINT1 ZNF205 ATAD3B SLC35B2 HMGB2
FYCO1 S1PR3 SPTLC1 EPC1 SNX27 TFB2M H3BN98_HUMAN UTP14A TMEM242 MS4A8 PHACTR2 PKP2 NAPRT ZNF382 EDEM3 RAPGEF2 CCL13 STAP2 ATF5 SIRT7 POLR2K SSH3 RPS25 WDR41 CTTN
KLHDC2 IGDCC3 CSN2 SF3B5 CISH LIN7C GXYLT1 ADAM12 AFAP1L2 RPS11 TIGAR ZFAT ZNF559 ZXDA TM2D2 SEL1L3 CLK3 TMEM140 CLN3 TRAPPC3 DNAJC13 CRBN XPC COPS3 CETN2
SAR1B UTP4 POLR2J SH3GLB1 ENTPD1 UCP2 RBM41 PUS3 VGLL4 SERTAD3 GRHL2 OSBPL6 CIRBP NPHP3 PPP1R13L PSMB4 HAPLN1 TMEM154 CCZ1 OTOF RBM6 PHLDB2 RIC8A CENPC LPAR3
FBXO33 SDC4 RBM34 PSMC3 SSX1 SYTL5 UCN TBCB FADD ACSS1 USP48 NECAB3 PNN GATA2 UCHL3 TRIM62 NID2 CDC5L SNRPG SLC12A9 PPID CDON AADACL2 AGFG1 SLURP1
LTV1 SENP7 SHCBP1 SEC23B NCSTN CSF1R EPG5 TAF15 DHX38 ANGPT2 ANXA4 PRMT7 H4C2 CXCR2 USP1 EIF4E I6L893_HUMAN ING4 KDF1 MPP1 BCKDHB ZNF346 FSTL3 TMEM168 ZNF746
PRPF38A NCAPG KIFC3 SLC2A11 RIMS4 TRMT13 EME1 ZSCAN4 MBNL3 L3MBTL2 SLX1A PSME3 COBLL1 CEP128 WRAP53 MYLK KLF4 YWHAE CLMN OPRK1 SOX15 FMO5 ZBTB33 ARF1 UNC93B1
OAT SLC9A6 CFDP1 FGFR2 TBC1D15 NCOA1 NANS FLYWCH1 HDDC2 MORF4L1 SELPLG EIF2AK1 PYGL CNKSR1 METTL13 PNPLA8 HSPBAP1 PALLD MYL6 SMPDL3A AGO1 FTL NKD1 CORO2A CLXN
RSBN1L CHMP6 TMEM176B CYB5D1 NFE2L3 ICAM4 FAU TIMM17B DYRK2 SULT1A4 RHPN2 ATG2B PSMA6 PGC KRT23 SUDS3 LCP1 TMED4 ATP6V1D HUWE1 UBC TMEM33 COPS6 CPNE2 OSR2
ADGRE1 POLR2H NOX4 PSMC1 GSTO1 TNFRSF12A EIF2S1 EDEM2 CFD ARL5A ARID3A ADGRE5 LHX2 PLXNA3 PRRG1 ST3GAL4 PTGER2 ENDOU SPPL2A COL16A1 VWF RORA SLC66A3 MLL4_HUMAN ACSL3
HERPUD2 POLR3E CPSF7 FGD6 TPST2 TNFSF13B LMBR1 ZNF565 DEFB4B RIC3 ZNF322 PSMA1 MSLN IPO9 MT-ND6 YIF1B GUCA2B ZMYND11 IRX4 RPL6 UBE2D3 ST6GAL1 PPP2R3C RAB29 ATAD1
GET4 USP36 PRRG4 CASKIN2 EPX MTCL2 SWSAP1 TMCO1 DEFB4A KANK2 POLI HYPK COL2A1 SMARCA5 DDX52 PGM3 PSMD6 MED6 CNOT7 TAF10 EDNRA RPL9 ABHD2 SYDE1 PAIP1
MAP1A SDC1 GPS1 MATN4 SSB TRIM58 IRF1 CTPS2 HAAO TACC2 PSMD8 SLC39A9 KIF2C ADSS1 ZNF71 PGM1 ERVFRD-1 SRPRB UBE2Q2 ZNF530 ZNF395 ZC3H11A ADAMTSL4 ITGA5 RSBN1
TEX22 DPP3 PHPT1 TLR6 SLC39A1 FBXW5 CHSY3 EPN3 ECHDC3 RHOJ SLC39A3 PGM2L1 SLC9A1 SMARCB1 TAOK3 SPINT1 RAD54L2 ATG101 OSGEP CCP110 STRAP AKR1B1 ADI1 PRKAR2A G2E3
DHX30 CAPN1 SCN1B STMN1 MT-CYB ZNF703 PLAGL1 TAF11 HAUS8 CHAT MDH1 SOX10 ZNF480 NOL10 PAPOLG TRHR POLR1E SUPT6H NT5C3A USP10 FN1 DKFZP666M039.1-201 TFDP2 FANCA NPY4R
UACA CAPN2 MYH9 LYSET CTNNB1 CD300LG KLF7 TMT1A VPS16 LRIF1 FUCA2 SCNN1A CYP11A1 HDHD5 DHPS TRIM34 BUB1B ARHGEF10L NCK2 UBAP2L ZNF682 HOXA7 MORF4L2 DNAJC4 EMCN
ZNF839 CHTOP ZNF335 ZNF692 ANO6 DGKE RBM26 LRP8 HK2 SLC67A1 ZNF514 TTF1 TADA1 THAP4 SPP1 INA RBM22 CARD19 SSUH2 FBXO25 PHLPP2 LAMTOR2 SOCS4 ZNF266 SMTN
WDR75 TBX2 MUM1 EIF3B FIP1L1 CALHM4 GDF5 RANBP6 CLN5 HNRNPLL SNX5 RPA1 FUBP3 GALK2 CCNB1IP1 CDC42EP2 TGFBR3 CPD ATP13A2 C14orf180 CALHM5 TFRC NDUFAF1 SULT2B1 ACOT9
IFI6 SNX17 EFHD1 BCKDK BMF MNS1 GLIPR2 EIF2AK2 GJB3 ARHGAP26 USP9X SLC35A3 SRSF10 CLCN2 CHTF8 IK SPOP HPS1 UBASH3B PTGES3 SP140 NUDT14 PCK2 RNF146 WASHC4
CDIPT CNBP NSUN4 DYNC1LI2 KANSL1 RNF31 RAB5A TMEM119 USP2 MYL12A ZNF614 CDC42EP1 CWF19L1 SUMF2 STUB1 SLC26A2 ESRP2 RPS13 DIDO1 CREG1 NRSN2 WFDC1 NDUFS2 PERP SPIN1
BTF3 PHACTR3 LTN1 COL3A1 ADAMTS9 WNT5A ATRX TTLL12 ZFP42 DPP8 HECA OGFOD1 AMELY RECQL PGAP2 NR2C2AP S100A11 SNRPD1 DAAM1 NPS RHOT1 CCDC97 JHY ENTPD6 KDM2A
ACBD3 LRRC8E TMEM59 RNF17 PI4K2B UNC119B LIMK2 HEBP2 DAG1 FGF2 TNRC18 ATP2B4 FBXO5 NIFK BEND5 RRM2B RNF126 IPO13 CRNKL1 PAPPA-AS1 FLI1 CNNM2 NACA DEPDC1B ILRUN
TET2 MID1IP1 DDX56 TMEM184C MAP2 PLS3 TYMS POU2F3 SULT1A3 DHX32 ELOB ZYG11B TUFT1 TRMU LRFN1 TUT7 GAR1 XCL1 LHX4 NOD1 PSMB5 TLR8 NPAT TREML2 METTL5
UPK3B PRSS23 RXFP1 RBPMS CCND3 CTNND1 CPOX ZNF444 SARDH PAPOLA NOTUM VPS54 COPE TACR3 HTR7 SDC2 SLFN5 TWF1 PRSS36 HSPBP1 GABARAPL1 ORC4 FOXN2 BCL7A HAND2
SEC61A1 AHCY MYNN TRERF1 LUM AHDC1 B3GAT3 NSMCE4A ZNF823 SLC26A11 GPR87 RPS15 MTERF1 TRIM43 RAB8B SAAL1 CDC37 IL22RA2 ZRANB1 FZD6 CTCF MAN1B1 GDF15 HMGN4 SCML2
MIDN NEIL2 ARHGEF1 HNRNPA0 ZNF35 MUC15 ARFRP1 WNT10A PRXL2A HYCC1 F5 ZBTB8A VPS53 SLC52A2 CEP170 MEX3D LARP4 KLF6 TGFBR1 DENND2D SLC25A32 ECD GALNT10 KLHL25 RPL30
CYSLTR2 QSOX1 CGB3 ECE1 CCT5 SRPX2 MYL12B ACOT4 ENOSF1 SCNN1G ASXL2 MNX1 ANKRD33 POLE PRKRA GGT5 KAT8 PHLDA2 WNT6 ALG2 TMEM40 TUBD1 CDYL TBC1D20 GGTLC2
PHLDB1 DST SEPHS1 GCGR CHRNA9 PUS10 KIR2DL3 FSD1 ELL H3BMM0_HUMAN SLC25A36 RBL2 TTC21B BCAM RBFA BMP4 UXS1 PFKP PBK H4C16 MPV17L2 RBPJ GPD1L NIPA2 NCOA5
DBF4 PRSS8 RNF167 FOXJ2 DSCC1 DNAJB14 WDR72 ITLN1 CMTR2 STAR EEF1G GPRC5B KHNYN PSMC4 ROBO1 DRC9 CHPT1 CEP57 PARP1 C6orf120 FMR1 MREG LPAR6 ACD CSNK1A1
SERPINB6 GLTP COL5A2 PLEKHA5 TACO1 ZNF358 COPZ1 PTPN11 RAP2B GFM1 NET1 CCDC91 EXOC7 CSTF2 PHKG2 CUX1 MYH7B FXYD6 SYNE1 CNOT4 POT1 MKNK1 MFAP3 HPGD EHD2
SBF2 GOLPH3L MAP2K5 EFNB1 RELL2 IL2 ID1 OLAH GP1BB SEMA3F PLEKHA7 PSG5 AMOTL2 SAE1 PAK1 PRR16 ESRRG ACOX1 TMEM45B EVI5L ZNF76 ZC3H4 DDX18 KCNJ8 MAFB
WWC2 SPDL1 DYNC2H1 RNH1 DLX2 PPIH CRYZ BAIAP2L1 EMC8 AFTPH DNAH7 STX16 FKBP4 TRIM52 TFCP2L1 RADX AGTR1 SLC19A1 AFDN TPR SYS1 ISYNA1 C8orf44 STEAP3 CAPN15
CD63 PFKFB3 AKAP8L RAP1B FAH TPI1 GDNF TSLIG2 KDM4D WBP11 KCNJ6 RRM1 CCNJL SLC5A3 MMP11 COL5A1 VWA1 DNASE1 NDUFAF7 SRSF3 LRRC8D EIF4G3 FOXF1 CEBPB ODR4
TLCD1 MSTO1 AHCYL1 LMAN1 DHX29 ZC3H13 CA4 PSMA2 TRIM25 TCEA2 ZNF350 POLR2C TSEN2 AAGAB MSH6 NASP PREX2 YPEL1 DAPK1 DNAJA3 PHF21A TCEAL1 FNTB MAP2K6 THRAP3
SORBS2 PLPP7 SOCS3 DCAF13 MLLT10 HECTD4 ANGPTL1 PTPN1 DCPH1 MRPL34 PARP2 PPDPF DDB1 SLC12A4 DENND2A MCOLN1 MYC RAF1 ADCYAP1R1 DYNC1H1 RAD1 B4DF76_HUMAN FRZB MED14 RALY
ST3GAL5 MCTP2 AP1M2 HSP90AB1 TINAGL1 SREBF1 ASCC1 NDUFA5 EIF3K ZNF573 HIGD1A QKI FDX1 ORMDL1 PSMB7 HOXB2 ZMYND8 FNTA MMP26 SLC11A2 GTSE1 TRMT6 RPS17 CHCHD1 JKAMP
IL1R1 GPR137 ACKR2 TGM1 CSHL1 C1QTNF3 SORBS3 MUC5AC NCAPH2 ACP3 SLIT2 EIF5A PARP6 LGMN SLITRK6 XAF1 CMTM3 TCF7L2 BBS12 UBB RSF1 SERINC5 TSC22D3 PCNA NTHL1
FKBP5 KRT83 ISM2 BIRC7 ELSPBP1 MRC1 MC5R ZNF19 RAB28 FRS3 SLC31A2 HLA-G PMEL GALNT11 PIP4K2A TINF2 KLHL31 YAP1 SLC52A3 ZNF772 IL33R VWA2 CYB5R3 DCLRE1B CAND2
INPP5F PRRG3 PIGT CABIN1 AUNIP TTC8 RPS7 SENP5 HACL2 P2RY11 SPARC GAPVD1 TMEM43 THUMPD3 NR1H2 RAD54B ABHD13 HIF1A HTR1B TRPC3 TUBA1C B3GNT2 PIN1 VCAM1 TNFSF18
SERPINB2 UBE2W BCL11A OXSR1 EZR ARRDC3 SPRYD4 NT5DC3 DET1 WDHD1 PPP4R3A GREB1L PI3 BRCA1 SEMA7A B5MC82_HUMAN PGGT1B PLIN2 FBLIM1 SHPK EGFR CPM FOXO1 RGS12 PRKDC
KDM7A SUMO1 PNMT AMELX HS3ST3B1 P4HA3 CLDN6 SGPP1 PPP4R3B SSR4 CASK ZZZ3 OR7A17 WTAP FAM220A RIC1 BRD7 BLOC1S4 CCDC120 PCMTD2 GLMN ZCWPW1 JUNB TGIF2 ZNF572
MMS22L MS4A7 CLEC1A SNX1 DUSP18 AMFR PPARG CAAP1 PLEKHF1 CNOT10 PRPF18 EPRS1 USP25 AP4S1 CFL2 ZNF281 COBL SLC25A24 EDA2R WDR1 FASTKD2 SLC1A4 DBNDD2 KCNMB2 PITX1
ZGRF1 AP2M1 LARP6 WASH6P USP14 FARP1 RO60 LRPPRC IL36B TBC1D4 NCKIPSD PGA4 SLC8A1 MT-ND4L IFNA2 MAN1A2 RPS4Y1 LOXL2 ATM ZRANB2 ATP11C FOXO3 PAX4 MED23 DLL4
MIPOL1 PMM2 MYORG MTERF2 THOC5 SSX2B NTRK1 TFR2 TSC2 PPM1G LOXL1 ZNF805 AFF4 RACGAP1 ZNF3 TGIF1 BABAM1 PHF1 GLUD1 SP100 IDH3B NCOA7 POGLUT3 INSR PSD4
KDELR1 KIAA0586 RBM14 ALDH3B2 SLC16A4 VAMP7 THTPA MCMBP PDS5B DUS3L ATAD5 NOTCH2NLA UIMC1 FBXW7 HBG1 SLC43A2 GTF2F2 EHHADH LEP NOB1 AGAP1 MED17 ARHGEF12 SUCLG2 CATSPERB
RND3 LTK KLRD1 ABL2 SHTN1 SINHCAF KAT5 ARHGEF6 ZSCAN32 IDH1 TDRD3 TENM4 ARPC1B FHL3 GSTZ1 KIF5B FAM3B MANSC1 MPC1 FREM2 DHX15 SRSF2 EMP1 UBN2 SCN3A
NKIRAS2 GSKIP PABPC4 TMEM182 SH3BP5 BRD4 SMC1A SLC27A2 PKIB CMAS VGF RNF181 FOXK2 BMP7 MMP16 HBG2 SPRR1B MAPK7 CPQ NIPAL3 DHX58 EXTL3 TXLNG GPER1 C4orf46
PAAF1 RPS3 TCEAL3 ACADVL AFF1 MXRA8 HERPUD1 SPOCK3 PTGER3 PNKD NDRG3 CCDC80 TCF21 SERF2 SNX18 GPBAR1 TIMM9 COPG1 ANTXR1 TMUB2 OVOL2 TAPBPL EPYC IGFBP2 RELL1
NDRG1 MT-ATP8 PSMB3 FRMD3 RPS16 ARIH2 NECTIN3 DNAJB6 AGFG2 PGAP3 MAPKAP1 CLP1 ST3GAL6 CEACAM19 DUSP9 GP1BA SLC4A1AP S100P ZNF280C IGFBP4 ADGRA2 ALAD COLEC10 HSPA4 IL1RAP
ITPRID2 C11orf68 CIAPIN1 UFM1 CCN1 CSF2RA UBASH3A COL4A1 TMEM11 FECH CLNS1A MACROH2A1 ZBTB14 GNMT ANAPC4 HSPA12B HEY1 SSU72 ESAM TWF2 OCLN ARSB SETX PI4KA OGFR
SMAD1 KCNJ11 ZDHHC13 JAM2 NAB2 AK2 ACER3 LEPROTL1 TLL2 OXGR1 APH1B ZNF529 GANC OXLD1 PICALM MAGEL2 EML2 TCF19 SCIN CGB7 MAD1L1 STARD3 PDCD6IP UFSP2 CCN2
ATF4 ACBD4 TES ZNF235 GMPR PDF TPP1 PLOD2 HDLBP RGS19 HERC6 PTPN3 RAD51 PDE4D NBN UBXN2A PAXBP1 IQSEC1 CASS4 PFDN5 GALNS DDX31 RPL10 ITPKC NGDN
CEP135 DQX1 MRFAP1L1 PSG6 ZNF160 PLIN3 TMC5 NUDT5 DEPP1 BBS2 CHAMP1 TGFB3 TMEM86B RNF113A GCSH LRP1 JAG1 SRCAP TANC2 SLC25A46 DNAJB4 RTN4 FARP2 ARMH4 TBC1D10B
PDLIM1 CDC14B NLGN4Y COL23A1 ZNF354C TRPM7 GJA4 MYO9A USB1 MAF STRADB ZBTB41 VPS13A HMGCS1 SESN1 RNPEP TRMT61B IL36RN CARHSP1 CBR4 STT3B USP46 FLT4 ZNF775 DAGLB
SEM1 KRT18 PAICS PRDM10 MBD5 KCTD21 RAPGEF1 ABI3 NAGA LAD1 UCKL1 DUS4L KDM3A CST3 PRRC2C DNAJA1 DTNBP1 H0YNI0_HUMAN PHF10 PAGR1 INPP5B TGOLN2 ARB2A ALCAM NDFIP1
THSD4 TFEC DSC2 LTBP4 LIMA1 POP7 ZDHHC16 ACTG1 CACHD1 SPRY4 OSBPL1A RPTOR LGALS14 PRPF40A OCM2 PCP4 ZNF256 TP53BP1 ARHGAP4 ACVR1 CTBS YBX3 MCL1 MCM10 RNF19A
SNRNP40 GJB1 VPS8

Term: organism form
Identifier: BTO:0000284
Parent terms: is a tissues, cell types and enzyme sources
Child terms with annotated genes: embryonic structure (3928)
